Organism: Homo sapiens
Source: Enrichr library BioPlex 2017
Set type: proteins that physically interact with the named protein or belong to its complex
Resource: http://bioplex.hms.harvard.edu/

Genes (28):
RNF11 EEF1E1 PCDHB11 AIMP2 DARS1 MARS1 GPRC5B RARS1 PCDHGB1 TNFRSF10A ANKRD28 EPRS1 RPL28 RUSF1 MANSC1 FAM8A1 TARS3 PSME2 LTBR LGALS8 QARS WRAP73 PCDHGB4 LARS1 AIMP1
LITAF TMEM223 IARS1

Set: SDCBP
